# filopodium membrane

Organism: Homo sapiens
Source: Harmonizome dataset GO Cellular Component Annotations 2023
Set type: cellular component
Association: gene-cellular component associations from curated gene annotations
Measurement: association by literature curation

The portion of the plasma membrane surrounding a filopodium. (Gene Ontology, GO_0031527)

Genes (12):
ANTXR1, ITGB3, GAP43, TBC1D10C, ITGA3, UTRN, ITGAV, ARF6, PDPN, DMD, SYNE2, PALM

Link: http://amigo.geneontology.org/amigo/term/GO:0031527
